Organism: Homo sapiens
Source: miEAA, NPInter mature

microRNAs (9):
- hsa-miR-218-1-3p
- hsa-miR-1976
- hsa-miR-29b-1-5p
- hsa-miR-367-3p
- hsa-miR-1246
- hsa-miR-513a-3p
- hsa-miR-1271-5p
- hsa-miR-96-3p
- hsa-miR-1247-5p

microRNA set: AJAP1
